# hsa-miR-606

Organism: Homo sapiens
Source: Harmonizome dataset TargetScan Predicted Conserved microRNA Targets
Set type: microRNA
Association: target gene-microRNA associations predicted using conserved miRNA seed sequences
Measurement: association by computational motif search

microRNA 606. microRNAs (miRNAs) are short (20-24 nt) non-coding RNAs that are involved in post-transcriptional regulation of gene expression in multicellular organisms by affecting both the stability and translation of mRNAs. miRNAs are transcribed by RNA polymerase II as part of capped and polyadenylated primary transcripts (pri-miRNAs) that can be either protein-coding or non-coding. The primary transcript is cleaved by the Drosha ribonuclease III enzyme to produce an approximately 70-nt stem-loop precursor miRNA (pre-miRNA), which is further cleaved by the cytoplasmic Dicer ribonuclease to generate the mature miRNA and antisense miRNA star (miRNA*) products. The mature miRNA is incorporated into a RNA-induced silencing complex (RISC), which recognizes target mRNAs through imperfect base pairing with the miRNA and most commonly results in translational inhibition or destabilization of the target mRNA. The RefSeq represents the predicted microRNA stem-loop. [provided by RefSeq, Sep 2009] (NCBI Entrez Gene Database, 693191)

Genes (225):
CLHC1, LDHAL6A, ZNF235, ACVR1, SCAF11, SCD, HOXB3, VEZT, CDC40, GNPTAB, SCG3, ZNF322, SLC6A14, DNAJB5, SMAD2, UBE2D3, RMDN1, DNMBP, ZC3H12C, BHLHE40, BAG5, RP2, SMAP1, ZFAND4, KLF11,
FBXO28, XRN2, GLI2, MTFMT, MAFB, SMARCA2, TCF4, MYT1, MZT1, HNRNPR, KIF24, KAZN, RBFOX2, FAXC, CSNK2A1, AMMECR1, SHISAL1, SFRP2, DHX15, PCLAF, THTPA, AEBP2, CTBP1, RIMS1, HNRNPF,
UTP15, RER1, EPB41, SCN1B, PDS5A, EPHA4, ANKRD13A, H1-0, BMERB1, PPT1, DMD, HNRNPC, DBI, BMS1, BRD3, CPSF6, MATR3, LRCH2, ANO1, NEXMIF, NREP, ZMYND11, TMCC3, HSPA4L, ZC3H12B,
ARHGAP24, PARP8, EIF4E3, ATL2, SMARCA5, DCAF10, DNAJA2, ACBD5, SRPK2, EYA1, PTPN1, TOX2, WTAP, RFX7, MFAP3L, IL17A, LSMEM1, RAB22A, CHIC1, ST18, HIVEP2, HNRNPDL, RERE, RAP1B, ACOX1,
MEAF6, CTTNBP2NL, RECQL, STXBP4, RALGPS1, PHLDA1, SIPA1L2, CPD, HOXD3, SAMD12, TFAP2B, SPAG9, PRKCD, TBC1D15, PPM1D, FOXP2, HEPHL1, ZFP14, SLTM, HMGCLL1, UHRF1, STK32A, WNK1, EIF1AX, TMEM164,
FAM120C, POU2F1, HNRNPU, ATRX, RANBP9, NFATC1, BPNT2, DPH6, MTMR2, RUNX1T1, GRPEL2, SPTY2D1, MAP2, GJC1, NFIB, CCND1, IFT70A, NR4A2, NPEPPS, KDM6A, ZMIZ1, RLBP1, CDH2, GPCPD1, COQ10B,
EBF3, PPP2CA, SIK2, CPEB2, PDPK1, SERBP1, NAB1, PRELID2, KIAA1217, PAQR3, TWSG1, ERBB4, ZNF648, DSEL, TSN, CXADR, LCORL, RORA, NRK, BAZ2B, ATG14, RAB2A, HELZ, RNF138, SYNCRIP,
PPM1A, SLC4A4, IGFBP5, ZFX, SYS1, LHFPL3, GPR180, FAM120A, LARP1, KLF8, CASZ1, RETREG2, MBNL1, TGIF2, SOX11, MTUS2, TRAF3, PTPRD, IYD, TANC2, FOXK2, PRICKLE2, ZNF618, SEM1, KDM7A,
CREBZF, SPIRE1, CDK6, CAMTA1, MAP4K4, PHIP, ANKRD12, SP3, CPEB4, FAM117B, TRPS1, OPCML, PDK3, SOCS7, CAPRIN1, XIAP, DCX, PHF21A, PRTG, PPM1E, EXOC5, REPS2, DLGAP2, LIN7C, PITPNM3

Link: http://www.targetscan.org/cgi-bin/targetscan/vert_70/targetscan.cgi?mirg=hsa-miR-606
